CLOVES syndrome
Rattus norvegicus, Alliance of Genome Resources disease annotations

A syndrome that is characterized by congenital lipomatous overgrowth, progressive, complex and mixed truncal vascular malformation, and epidermal nevi that has material basis in somatic mosaicism for postzygotic activating mutations in the PIK3CA gene on chromosome 3q26.

Identifier: DOID:0080351
Synonyms: Clove Syndrome; congenital lipomatous overgrowth, vascular malformations, and epidermal nevi; Congenital Lipomatous Overgrowth, Vascular Malformations, Epidermal Nevi, and Skeletal-Spinal Abnormalities
Parent terms: is a syndrome; is a lipoma; is a Nevus; is a Vascular Malformations; is a Musculoskeletal Abnormalities
Evidence codes: IEA electronic annotation

Associated genes (1):
- Pik3ca (phosphatidylinositol-4,5-bisphosphate 3-kinase, catalytic subunit alpha): implicated via orthology, IEA based on PIK3CA (Hsa), Pik3ca (Mmu)
